TRERF1 human tf ARCHS4 coexpression
Homo sapiens, Enrichr library ARCHS4 TFs Coexp

Set type: genes whose expression correlates most with the named gene across public RNA-seq samples
Resource: http://amp.pharm.mssm.edu/archs4

Genes (299):
ARHGAP30, PACS1, CNN2, CTDP1, KMT2D, JAML, CCDC88B, INPP5D, NRROS, PSTPIP1, MAML1, R3HDM4, RIPOR2, SBNO2, CORO7, ZNF276, ICAM3, COTL1, DENND4B, NBEAL2, TMC8, IGF2R, BLTP2, RELT, LRRC73,
ADCY7, DPEP2, CSK, LRRC25, PXN, STK4, C11orf21, CDC42SE1, EFHD2, ACIN1, NFAM1, MED12, CD5, RNF213, CD4, PARVG, DCAF15, STK10, WIPF1, ATG2A, DOCK8, TXNIP, ADGRE3, JAK3, BCL9L,
RASGRP2, TRAPPC14, LASP1, MYO1G, LRCH4, TCF7, WT1, PIK3R5, CRTC3, CD6, GMIP, ADGRE5, RPS6KA1, TCIRG1, DENND1C, CORO1A, PRKCH, RASSF2, OSBPL5, CYBC1, CSNK1G2, DEF6, EVL, RNF44, MLLT6,
AKT1, FAM78A, SEC16A, EMB, ISY1-RAB43, MNDA, RAPGEF1, PRR12, AC093162.5, RASAL3, STAT6, PPP6R1, VSIR, RGS14, NOD2, SYNE3, MEF2D, CABIN1, BAZ2A, MICAL1, GRK6, AP5B1, KLF13, PBX2, SAMHD1,
PKN1, KDM6B, ABTB1, MYD88, PRKCD, ZYX, HDAC10, SLC6A6, SIRPB1, KDM2A, DGKZ, ARHGEF18, RASSF5, SUN2, ZNF592, PITPNM1, RASGRP4, IL6R, PTPRJ, TBC1D2B, KMT2B, NUP210, FAM53B, SRRM2, CSF2RB,
CUL9, ARAP1, SEPTIN9, CBL, GPSM3, SPI1, SIPA1, LCP1, NCKAP1L, ITGAM, ANKRD13D, ARHGAP45, SH3BP2, ITGAL, MYH9, PTPRC, NOTCH1, RP11-488L18.4, PREX1, ATG16L2, HCK, SMAP2, RP11-686D22.10, GNAI2, SLC75A1,
ZAP70, ETS1, HLA-A, SIRPB2, TYK2, CREBBP, HLA-B, CD3E, IL10RA, ITK, PTK2B, TBC1D10C, P2RY8, HCLS1, JADE2, CTSS, CYTH1, NLRP1, DIAPH1, EML3, NCF2, GFI1, TNFRSF10C, PPM1M, AOAH,
EVI2B, DOK3, MAN2B1, SORL1, IL17RA, TGFB1, KLF2, CYTH4, SSH2, TAP2, TMC6, MSN, DNAH1, ADAM8, ZBTB7B, MOB3A, TLR8, MBD6, ARHGAP9, FGR, STAT5B, SH3BP1, PSD4, GVINP1, RASA3,
CHD3, HNRNPUL1, CXCR2, HLA-E, VASP, KCNAB2, THEMIS2, FRAT1, SLC12A6, TRAPPC10, MAP3K3, MPEG1, CTD-2207O23.3, ARHGAP25, GATAD2A, UNC13D, LRP10, TRIM25, CCDC88C, CARD11, ARHGAP27, SHKBP1, RBL2, GRK2, NLRC5,
NDOR1, ARHGAP4, IKZF1, MRTFA, IL11RA, ITGAX, RNF166, ADA2, RAC2, PNPLA6, SPATA13, RARA, CFP, PTPN6, ARRB2, BTN3A1, APBB1IP, RNPEPL1, MYO1F, ZDHHC18, FGD3, PLCG1, PPP1R18, CHST11, FMNL1,
PCNX3, MARK2, ARHGEF1, ABCA7, PLCB2, SMCR8, WAS, ATP2A3, STXBP2, CTDSP1, SEMA4D, CTB-133G6.1, EHBP1L1, ZNF646, DOCK2, FYB1, XPO6, PPP1R9B, REXO1, LENG8, MCL1, MYO9B, RAB43, ITGB2, DNM2,
ADAR, TEP1, PRMT2IP, TRABD, TLN1, SETD1B, FBRS, SF1, P2RY13, LILRA1, CARMIL2, RASSF3, CEACAM3, SLC12A9, LILRB3, PIK3CD, TRANK1, RUNX3, CD300LB, DENND3, LCP2, IQGAP1, TRRAP, NADK
